Pathway: BIOCARTA_RARRXR_PATHWAY
Species: Rattus norvegicus
Database: MSigDB C2, Enrichment Map gene sets
Note: members projected from human orthologs

Genes (6):
- Rxra (retinoid X receptor alpha)
- Tbp (TATA box binding protein)
- Ncor2 (nuclear receptor co-repressor 2)
- Gtf2a1 (general transcription factor 2A subunit 1)
- Rara (retinoic acid receptor, alpha)
- Ncoa1 (nuclear receptor coactivator 1)
